Transcription factor: SP2 (Sp2 transcription factor)
Organism: Homo sapiens
Source: ChEA3, ReMap ChIP-seq library
Content: genes near the strongest ChIP-seq peaks of the factor, merged over experiments

Putative targets (1453):
MT-ND4L, MT-ND4, MT-TR, MT-ND3, MT-TG, MT-CO3, MT-TH, MT-TS2, MT-TL2, MT-ND5, MT-ATP6, MT-ATP8, MT-TK, MT-CO2, MT-TD, MT-TS1, MT-CO1, MT-TY, MT-TC, MT-TN, MT-TA, MT-TW, MT-ND2, MT-TM, MT-TQ,
MT-TI, MT-ND6, MT-TE, MT-CYB, MT-ND1, MT-TL1, MT-TT, MT-TP, MT-RNR2, MT-TV, MT-RNR1, MT-TF, MINCR, GLI4, ZNF696, ABCA7, FLAD1, DDA1, MIR4258, CKS1B, CNN2, SHC1, ABHD8, RNU6-2, TMEM259,
LENEP, MRPL34, ZBTB7B, MIR6737, LIN37, PYGO2, U2AF1L4, CRTC2, PSENEN, TBC1D17, CREB3L4, PNKP, IGFLR1, AKT1S1, SLC39A1, SDF2L1, HSPB6, PROSER3, USHBP1, ZNF394, SWSAP1, ANO8, PIGO, GTPBP3, ZNF837,
ANKLE1, ZKSCAN5, RPS5, ZNF3, MIR4754, DENND4B, PSMB1, AP4M1, COPS6, TBP, MCM7, STOML2, PCBP2, PRR13, MIR25, MIR93, MIR106B, CCDC116, RHOT2, RNF225, ZNF213-AS1, ZNF213, RNF208, CYSRT1, YDJC,
LINC02560, PBXIP1, MIR301B, ZFP41, ZNF584, MIR130B, ZNF419, PTOV1-AS2, EMC9, RHBDL1, HDGFL2, PSME1, RNF224, TNPO2, STUB1, UQCC3, CIC, FITM1, MIR7703, TUFM, SH2B1, LBHD1, SNORA57, CSKMT, SEPTIN1,
C11orf98, JTB, ZNF517, ZKSCAN4, SLC34A3, DNAJC7, FANCG, JMJD8, RPL8, MIR4721, MIR4750, NDOR1, TMEM203, MIR6850, TRIR, RNF31, PLPPR2, MIR4749, GET3, TPRN, ZNF773, PSME2, ZNF771, NKAPL, ZNF34,
UBXN6, ZKSCAN1, FLT3LG, WBP1, MOGS, NRL, ZNF789, EPOR, ZSCAN26, CNPY4, PTOV1-AS1, ZNF772, BABAM1, TAF6, NPW, ZNF598, CARS2, MPV17L2, ARL16, PTOV1, DCAF11, ING1, SNORD41, HGS, RPL13A,
STX5, ZNF48, EDF1, RN7SL395P, INO80B-WBP1, HNRNPA1, INO80B, INTS5, CBX5, UBXN1, UBE2Z, VCP, TANGO2, TMEM205, ARVCF, ABL1, MIR6786, RN7SL219P, WDR74, RNU2-2, STX10, NKIRAS2, IER2, RAB3D, PIH1D1,
PTMA, RBM42, RNA5SP473, SNORA70, MRPL53, ALDH16A1, PCBP2-OT1, ZNF497, TUBB4B, MYL11, RAB3A, ERF, SNORD32A, MRPL12, PRR19, WDR24, ATP5MC1, TBC1D10B, ZNF77, AMHR2, ZNF205, RN7SL385P, PAFAH1B3, SNORD33, LRRC45,
ZNF7, ZSCAN21, WDR90, CENPX, ZBTB3, SNORD34, RUVBL2, GYS1, ZNF530, CFL1, MYG1, RAC3, SNORD35A, SNORA80C, LGALS1, CCDC159, RITA1, PDXP, GGA1, DDX54, DCTPP1, MAMDC4, MIR1244-1, FKBP3, FANCM,
ZNF134, PFDN5, MBLAC1, GANAB, ATP5IF1, MUS81, CNOT12, RNU7-1, PER1, SNRPA, C12orf57, PHPT1, PTPN6, SNORD118, RAB13, DCXR, ACTMAP, VAMP2, ISOC2, ARHGAP45, PRR14L, DEPDC5, C2CD2L, KMT2B, TMEM107,
MARCHF9, DPAGT1, SSRP1, MIR425, NDUFAF3, MIR191, TRAPPC6B, ARHGAP33, PNN, TTC31, CDK4, SNHG11, CCDC142, STOML1, RPL18, PML, SPHK2, DALRD3, AAAS, POLR2G, ATOSB, FCHO1, SYNGR3, ZNF416, DBP,
PPP1R13L, POLR1G, ZSCAN16-AS1, FBXW9, RPL10, ITPKC, ZSWIM4, ZIK1, COQ8B, WDR6, H2AX, TEPSIN, NDUFAF8, SNORA71E, DNAJC8, ZNF628, HAUS5, ZKSCAN8, BORCS6, SNHG17, ZSWIM1, LRRC59, CIRBP, TAFAZZIN, ATP5MF,
EFEMP2, CCDC106, KDM3B, MIR6088, ATP5MF-PTCD1, PTCD1, RPS15, GATAD2B, TRAF2, RAB5B, DNASE1L1, ZNF580, ZNF581, NFE2, CDCA3, COPZ1, ACOT8, ZSWIM3, USP5, MAF1, SH3BP1, ACSF2, RPS11, P2RX3, GFER,
NOXO1, PRKACA, PGBD1, SNORA60, PMEL, APC2, QPCTL, SNRPD2, WDR97, NOL12, SLC17A7, RN7SL20P, SHARPIN, ETV2, TPCN1, DRC10, PPIL2, MIDN, LRRN4CL, MDP1, ZNF436-AS1, SUOX, AJM1, LSM4, SNORA71D,
GRIN3B, PPP1R3E, POLRMT, BCL2L2-PABPN1, TMEM145, OXLD1, ZNF436, ACTR1A, DNAAF3, CEP131, AP2B1, PEX12, EIF5A, CCDC137, MIR4746, CDC25C, CHMP4A, SUFU, SNORD35B, HOMEZ, ZFTRAF1, AGAP2, RNA5SP383, BEST2, ZNF784,
POLR3A, KIFC2, C5orf34, PRMT1, BCL2L2, ENSA, NHERF2, GPR108, TRIP10, CTSW, HINFP, RAB11B, HDAC4, TTC9C, RFX1, ZSCAN12, RN7SL619P, RAB11B-AS1, MIR6791, MIR4999, MIR200CHG, LAMTOR4, ZSCAN9, ARAF, SNORD7,
MIR200C, CHAF1A, HGH1, ZSCAN16, MAZ, FGF22, EIF4A1, SH3GL1, H4C2, HNRNPUL2-BSCL2, TMEM216, MIR141, HNRNPUL2, MIR4479, CYP27B1, ATP5F1D, ATXN2L, CHD8, ZNF555, FOXH1, PPP1R16A, RAB4B, C19orf53, RAB4B-EGLN2, PRRT2,
TBCCD1, CIRBP-AS1, ZC3H10, ESYT1, FER, SNORD22, RPS27, NEK7, ZNF620, DPH7, GPS2, RNU6-118P, SNORA48, TNNI3, DNAJB11, COX6B1, FTL, H3C2, CIMIP2A, EXOSC2, MZF1, SPATA25, MIR5787, GSK3A, FIBP,
ZNF629, SNORD30, FAM53C, RTKN, TAF1C, ADAD2, ORMDL2, MIR642A, RPL41, CBARP, PPFIA3, SACK1E, EEF1AKMT3, HEXIM1, HEXIM2, B9D1, H2AC4, SNHG25, SARNP, USP16, SNORD104, PRICKLE3, MAPK7, SERTAD3, MAP1S,
IRF3, C19orf73, CCDC85B, SNORD10, MIA, MIA-RAB4B, SNORA50C, PAGR1, MAMSTR, DEF8, CTSA, AGPAT1, RNU6-950P, BCL2L12, ABCB8, PHF20, SSNA1, HOOK2, SNHG30, MARCHF2, FLYWCH1, RNF5, RN7SL513P, TOMM22, ANAPC2,
SIN3A, SLC25A10, NEURL2, ZNF865, SNORA67, TAF6L, METTL1, CCT7, SNORD28, IMPDH2, PRADC1, DNAJC14, TRMT2A, SCARNA12, ASF1B, RANBP1, IRF9, TRIM45, GNAI2, RWDD2B, C3, RNU5B-2P, H2AJ, ATG9A, SUGP2,
ANKZF1, AIP, MIR6816, ARMC6, MIR6799, PABPN1, RPS24, CD68, SNORD27, NAT14, H4C1, USP39, LMTK3, RNU2-45P, TSPAN31, TMEM150A, MIR150, HS3ST3B1, STAP2, MRI1, AKAP8L, SP1, SNORD26, NXT1, MIR6721,
BAHCC1, NAT16, FLYWCH2, ZNF548, GCDH, FIZ1, DNASE2, SNORD25, HINT2, CA11, MIR5088, MED19, MZF1-AS1, MIR4638, TMX2, TMX2-CTNND1, MPND, UBE2M, MIS12, HNRNPR, LINC01023, SNHG1, TRIM41, MIR6833, ATG9B,
MRPL49, PDE6G, SESN2, FAU, MIR6800, PHB2, SLC3A2, DERL2, NEDD8-MDP1, GMPR2, NEDD8, EMG1, SLC27A1, PARS2, RNF181, H3C1, MPDU1, SNORA71C, FUZ, ZNF211, ZNF524, SEPHS2, CYTH2, HRC, TMEM8B,
KLF1, LINC01431, OST4, SERTAD2, C19orf25, TSSK4, GIPR, TOX4, RAB2B, ZNF132, ZNHIT2, MATCAP1, MED25, GPT, U2AF2, MIR6752, FAM174C, ZNF768, MVP, CDK2, MIR185, IFI30, SETD5, PPP1R3F, RNU6-195P,
PCNP, TBL3, SNORD95, ATP2A1, EGFL8, ATF4, CALR, ZNF554, MIR6751, MCRIP2, SNORD96A, CLDN9, SHKBP1, CYB561A3, ZNF23, H4C16, JOSD1, HMBS, SRSF6, ADAMTSL5, ZMYND19, TMEM138, COG8, NIP7, CHMP2A,
METTL26, C17orf113, EMD, DCAF15, MIR4658, PGPEP1, ZDHHC5, SYP-AS1, SYVN1, MEGF8, ETFB, RACK1, MIR6790, SLC33A2, RBM39, THUMPD3-AS1, LIX1L, FOSB, RPL36A-HNRNPH2, ZNF324B, GTF2F1, RPL36A, PDF, ARHGAP9, BTK,
PITPNM1, CYC1, ECSIT, ZNF587B, TMEM267, ATP2A1-AS1, ZNF552, LINC01766, GTPBP1, EGR1, DOC2A, FIMP1, ZNF619, CTF1, C2orf68, AP2A1, RPL18A, PODNL1, MIR6885, UTP11, HIRA, FARSA, ZSCAN31, BCL2L1, H2BC3,
PCSK4, REEP6, HIPK1-AS1, HIPK1, C22orf39, BCL7C, CDK2AP2, IKZF4, BYSL, TRMT10C, TOMM40L, MED20, SERTAD1, CLDND2, SSC5D, AP4B1, TRAPPC14, MIR762, SPAG7, DCLRE1B, SPAG8, RTN2, SYP, VASP, FKBP8,
KXD1, A1BG, ATP5F1B, ABCB6, CLK3, ANKRD34A, MIR6515, STPG3, PPM1N, POLR3GL, FAM117A, KAT7, ZNF621, TPI1, MAP3K11, RBM4, PCNX3, TNRC6B, TNNT1, MIR6864, TRPM4, ZNF747, MIR6734, CDC20, NABP2,
ARHGEF1, ELOVL1, H3C3, WDR89, MALAT1, ZBTB20, MIR1306, MIR5187, RNF41, WBP11, MIR6865, C12orf60, TM7SF2, MIR3618, KIF22, SNORD59A, MLX, TNFRSF12A, PRKCG, ZKSCAN3, TTC23, CREBRF, FARSA-AS1, AGER, LRRC28,
SNORA71A, GZF1, ALKBH7, SP7, RNU6-841P, MIR24-2, MIR6883, NFE2L1, LTBP4, MIR4740, SLC25A42, LBX2-AS1, PGP, NXF1, MIR27A, CLDN6, MROH1, COPS7B, HNRNPUL1, AP2S1, APOA2, EMILIN1, DGCR8, MIR23A, FOXP3,
H1-1, PSPN, RAB40C, GLI1, FHL3, LBX2, LRCH4, AKAP8, MARS1, TINF2, OSBPL7, SOX15, FOSL1, GTF3C5, NKG7, ERCC2, PPT2-EGFL8, TSKS, SLC25A25, NAIF1, ZBTB32, EXOC3L1, ZSCAN10, COASY, PPT2,
SHISA7, ALKBH6, LIN7B, RNU6-881P, CDC37, PDE4A, PRRT1, FBXL16, ZNF776, CHASERR, RBM14, RBM14-RBM4, RPS19BP1, ABALON, TIGD3, AURKB, GPS1, ZBTB48, SNORA68, GNG3, TPX2, RNF151, ERCC1, STK40, ZNF547,
TUSC2, TRAPPC2B, ZNF556, SRM, NFATC2IP, PSMC3IP, TSFM, BSCL2, FBXO24, ZNF324, FCGRT, PAN2, IL23A, ZNF197-AS1, MIR6807, STPG3-AS1, CUEDC2, LRFN1, SMARCD1, UBL5, GNB3, KDM4A, FBXL12, FLNA, PIN1,
CHLSN, MIRLET7A1, NEURL4, THOC6, MIR148B, RAD23A, MIR4519, TMEM134, E2F4, DACT3, ADM5, MRPL10, HCFC1R1, GREP1, MIR762HG, FAM221B, GLA, LRRC46, HYAL2, RFNG, NUP214, CCNG1, NXNL1, JAK3, MIRLET7F1,
BAD, BRICD5, KANK3, SYT5, SENP3-EIF4A1, LTN1, HNRNPH2, ATP6AP1, RN7SL833P, GID8, SLC17A9, DIDO1, RNU4-39P, SP2-AS1, PNPO, CD79A, SNORA78, CASP8AP2, TPD52L2, STK16, GLB1L, PCGF1, SNHG9, RN7SL836P, SNX32,
RPS2, DACT3-AS1, TM9SF1, WDR37, RBM15-AS1, GALT, IL11RA, FN3KRP, SIGMAR1, SNORA71B, PPP1R14B, HARS2, FBXL19, SPC24, MIR5695, RBM15, IDI1, FBXL19-AS1, RN7SL744P, SYCE2, JUNB, PDE6D, PLK5, TMEM179B, ARL5C,
E4F1, NFYC-AS1, REC8, NEMP1, MIR5684, YBX2, MIR6514, LRRC23, YIF1A, AGBL5-IT1, CGB7, MIR4292, FIS1, HARS1, TMEM223, PLP2, ZNF502, SENP3, UBA52, ZNF501, MLXIP, AGAP2-AS1, SIVA1, C10orf143, NELFB,
MIR6748, ABHD16B, NAB2, STIP1, NFYC, MIR3178, ZNF358, MCOLN1, ZNF550, EIF6, CEMP1, SLC39A5, HSP90AB1, MFAP4, SACK1C-AS1, MIR1181, GPN2, GATAD2A, SNRPD1, TLCD3B, JPT2, PLCB3, MAPK8IP3, OTUD5, CPT1C,
ATN1, LMBR1L, JUP, CNN1, SNORA77B, ZNF17, WFIKKN1, KPNB1, TIMM10, DCAKD, FKBP14, GPR137, SNORA64, TRIM52, CCNL2, HMMR, ZNF311, NUDCD2, INHBE, CAMTA2, MIR6798, TRIM52-AS1, VPS4A, ZNF57, MAP3K3,
RECQL4, MICOS13, PBX2, LRRC14, ZNF101, ANGPTL4, IPO4, TOM1, ELK1, SCARNA2, MIR658, FERMT3, UNC13A, PLEKHA8, ZNF597, LINC01962, PDPK1, EML2, MIR4647, MRPL18, NAA60, TCP1, COPZ2, CENPBD1P, KHSRP,
FKBP2, BAZ2A, RNU6-722P, GGN, MIR4690, HSD11B1L, SLFN14, SPRED3, SCAF1, BAX, SFXN3, RPL36AL, PDZD7, KHK, ANKRD39, TLX2, MGAT2, CASP9, DCST2, SNORA10, DNAJC16, DPP3, C19orf84, SORT1, H1-2,
DCST1, RAB40B, ANKRD23, ACTR1B, NR1I3, SLC2A8, HACL2, MAML1, C2orf92, MIRLET7D, GLYATL2, GLYATL1, ADAMTS4, SIPA1, LIM2, MIR152, TIMM44, ATP5PD, SYNE4, TRPT1, ZNF653, PSD, FCER1G, NUDT22, HSPA1B,
SNHG32, SNORD48, SNORD52, PLTP, CNPY2, TMEM218, KRABD5, TROAP, ATP13A1, ZNF446, ZSCAN23, RNU12-2P, SNORA29, MIR146B, VAMP1, RNU6-510P, ESRRA, KCNK4, AAMP, ZDHHC12, TMEM151A, PNKD, SLC35B2, NOL3, SF3A3,
LENG1, NUDC, DHPS, POLR2C, COPS7A, AMDHD2, MADCAM1, GPATCH3, PA2G4, DNM2, SNX21, DUSP12, RNU4-8P, RRAS, THOC5, TNNC2, ZNF443, CD2BP2, NIPSNAP1, NDUFS2, MDN1, MKNK2, ZFAND2A, TRIM28, MCM2,
TPRA1, ZNF174, ZSCAN32, FKBPL, RASSF1-AS1, TRIM7, ARRDC1, DNAJC4, RN7SL605P, ARID3C, FSD1, MIR638, BOLA3, ZNF687, BOLA3-DT, MRPL51, NBR1, ZNHIT1, SIRT2, PCOLCE, BRCA1, NCAPD2, NFKBIB, MIR6797, BCAS3,
DND1, H4C4, LINC01635, PLOD3, ANAPC15, PHF13, CHD2, LINC00324, SPACA4, CCDC61, INCENP, ACTN1, PC, MIR3940, CATSPERZ, NACC1, PPM1D, TKFC, ACTN1-DT, SNORA20, GRN, TENT5B, PCOLCE-AS1, RN7SL525P, DDX39A,
ZNF250, GMFG, SAMD4B, ZNF304, PEX39, ZNF35, KLHL21, SPATC1L, MMP19, NTF4, SAP25, RPL7L1, HYAL1, MED8, A1BG-AS1, VGF, TMBIM6, SZT2, H3C4, FBXL15, RASIP1, TAS1R1, NR2F6, NOL9, MOSPD3,
FMNL3, COMMD5, KDM6B, RABGGTA, LINC00339, RPS7, RGS9BP, HSD17B1, PHF23, SCRN2, DVL2, ZNF43, SOD2-OT1, TMEM231, LSM10, DHX33, SNAPC2, GAL3ST4, VKORC1, PRMT5, COX8A, TRMT1, NARF, SYS1-DBNDD2, TMEM221,
ZNF445, GPD1, ZDHHC8, TONSL, YPEL4, ABHD17A, PTBP1, DPH2, CD63, MIR659, H2AC7, CS, WDR45, C1GALT1C1, ZSCAN25, WDR75, TSLIG3C, MON1B, ZFP62, H2BC7, SUGT1, BBIP1, ZRANB3, KCTD9, CAND1,
PNPLA6, NMT1, ERH, ANKRD27, ZNF251, R3HDM1, MYADM, MTRFR, DAPK3, ATG101, HCG15, VAMP5, CEP44, PRICKLE4, DHX38, WIPI1, ATF6B, RPS6KA5, TMUB2, ARID4B, WDR55, PSMD8, YWHAQ, CDCA2, SHOC2,
TNFSF13, MOGAT3, ANP32E, PKMYT1, SLC39A9, ITFG2, GTPBP6, NDUFB10, SAP130, MIR4517, CLDN15, ESCO1, ZNF775, TMIGD2, ACAP1, MROH8, POLQ, ASB16-AS1, SCAF8, CLP1, BRWD3, RN7SL573P, ITFG2-AS1, DGLUCY, NDUFB8,
RPN2, TRMT112, PRDX5, TTC16, TMEM167B, GABARAP, GPAA1, PRSS53, RNU2-17P, LAMTOR1, LHB, SNAPC4, TXNL4B, TGFBR3L, GRB2, NOL6, NUBP2, VEGFB, SYS1, STAT3, CTXN1, NPHP4, TRIOBP, PLIN3, FBXO8,
TRIP11, ERN1, MMP24OS, PRR15L, EPB41, PRPF8, PMVK, ATP6V0C, MIR3678, CCER2, MIEF2, CHPF2, FOLR3, PRDX2, EIF3L, MIR3175, RN7SL364P, TOP2A, PRR36, PCLAF, FAM120AOS, OXSR1, GGPS1, RETN, TRIP4,
BPGM, PCIF1, ORAI3, MANF, RPLP0, TARS2, PXN-AS1, FLII, CACNA1G, DCTN3, VSIG10L, SNAPIN, ILF2, RNU6-938P, MLST8, RN7SL657P, RABEP2, VN1R1, KAT6B, COX14, ARL2, ARL2-SNX15, ANKRD54, EDC4, SACK1C,
RNU4-52P, ELMO3, ASIC3, UXT-AS1, ATXN7L3, KCNAB2, ERGIC3, CREB3L3, ANP32A, H2AC21, H2AC20, BOLA1, RASSF1, LLGL1, MIR6513, CLPP, KANSL2, ATP6V0B, H2BC21, TFAP4, UXT, PCYT2, HACL1, CNIH2, MIR7976,
ZMYND10-AS1, FBRS, SLC25A41
